PMC6995218-12864 2020 6525 MOESM5 ESM.xlsx-Protein Ubiquit 37 AR-DEGs-Symbol AR
Homo sapiens, Enrichr library Rummagene transcription factors

Study: PMC6995218
Set type: gene sets mined from supplementary tables of open-access papers
Resource: https://rummagene.com/

Genes (39):
- ANAPC2 (anaphase promoting complex subunit 2)
- CDC20 (cell division cycle 20)
- DNAJC12 (DnaJ heat shock protein family (Hsp40) member C12)
- DNAJC15 (DnaJ heat shock protein family (Hsp40) member C15)
- DNAJC16 (DnaJ heat shock protein family (Hsp40) member C16)
- DNAJC18 (DnaJ heat shock protein family (Hsp40) member C18)
- DNAJC3 (DnaJ heat shock protein family (Hsp40) member C3)
- DNAJC9 (DnaJ heat shock protein family (Hsp40) member C9)
- HSCB (HscB mitochondrial iron-sulfur cluster cochaperone)
- HSP90AB1 (heat shock protein 90 alpha family class B member 1)
- HSP90AB3P (heat shock protein 90 alpha family class B member 3, pseudogene)
- HSPA4 (heat shock protein family A (Hsp70) member 4)
- HSPA4L (heat shock protein family A (Hsp70) member 4 like)
- HSPA8 (heat shock protein family A (Hsp70) member 8)
- PSMA1 (proteasome 20S subunit alpha 1)
- PSMA3 (proteasome 20S subunit alpha 3)
- PSMA5 (proteasome 20S subunit alpha 5)
- PSMA6 (proteasome 20S subunit alpha 6)
- PSMA7 (proteasome 20S subunit alpha 7)
- PSMB2 (proteasome 20S subunit beta 2)
- PSMB3 (proteasome 20S subunit beta 3)
- PSMB4 (proteasome 20S subunit beta 4)
- PSMC1 (proteasome 26S subunit, ATPase 1)
- PSMC3 (proteasome 26S subunit, ATPase 3)
- PSMC6 (proteasome 26S subunit, ATPase 6)
- PSMD12 (proteasome 26S subunit, non-ATPase 12)
- PSMD14 (proteasome 26S subunit, non-ATPase 14)
- PSMD3 (proteasome 26S subunit, non-ATPase 3)
- PSMD6 (proteasome 26S subunit, non-ATPase 6)
- PSMD7 (proteasome 26S subunit, non-ATPase 7)
- RBX1 (ring-box 1)
- SKP2 (S-phase kinase associated protein 2)
- UBE2I (ubiquitin conjugating enzyme E2 I)
- UBE2N (ubiquitin conjugating enzyme E2 N)
- UBE2NL (ubiquitin conjugating enzyme E2 N like (gene/pseudogene))
- UCHL1 (ubiquitin C-terminal hydrolase L1)
- USP1 (ubiquitin specific peptidase 1)
- USP10 (ubiquitin specific peptidase 10)
- USP14 (ubiquitin specific peptidase 14)
